Organism: Mus musculus
Source: miEAA, miRWalk GO mature

microRNAs (3):
mmu-miR-15a-5p mmu-miR-34b-5p mmu-miR-9-5p

microRNA set: GO0085020 protein k6 linked ubiquitination
